nucleotide-excision repair involved in interstrand cross-link repair
Nakaseomyces glabratus CBS 138, Gene Ontology annotations

Any nucleotide-excision repair that is involved in interstrand cross-link repair.

Identifier: GO:1901255
Synonyms: NER involved in ICL repair; NER involved in interstrand cross-link repair; nucleotide-excision repair involved in ICL repair
Parent terms: is a nucleotide-excision repair; part of interstrand cross-link repair
Aspect: biological process
Evidence codes: IEA electronic annotation

Genes annotated directly: acts upstream of or within, IEA (5):
- CAGL0L10692g
- CAGL0J09526g
- CAGL0H01243g
- CAGL0F08327g
- CAGL0I00880g
